Organism: Mus musculus
Source: miEAA, GO Annotations indirect mature

microRNAs (5):
- mmu-miR-124-3p
- mmu-miR-136-5p
- mmu-miR-223-3p
- mmu-miR-26a-5p
- mmu-miR-362-5p

microRNA set: integrin alpha7-beta1 complex (GO:0034677)
